IKZF4 (IKAROS family zinc finger 4)
Homo sapiens, ChEA3, Enrichr query co-occurrence library

Content: the 300 genes that most often appear with the factor in gene lists submitted for enrichment analysis

Co-occurring genes (298):
NCOA3, SOCS2, HOOK2, EGR1, HHAT, BHLHE40, CISH, CHD6, CCND2, FOSL2, LRIG1, PTP4A3, KDM6B, FZD9, DPYSL2, NFAT5, CDKN1A, KLF6, DDIT4, AURKB, SOCS3, HOOK1, BTG2, CXCL10, TRAF3,
DLEC1, FOS, ARID5B, ZFHX3, LCOR, PRNP, CACNA1A, IKZF2, RORA, PDPK1, NR4A2, PXDN, TNRC6B, ZBTB20, RUNX1T1, DNMT3A, HIVEP3, SH3PXD2A, PLPPR3, MELTF, SRCAP, BCL2L11, NFIA, FGFR1, ANK3,
PIGU, NFIB, ID2, TXNIP, NAV2, BCL2, IGF1R, SOX4, MEIS2, NPPC, EGR2, IER3, IGFBP5, SERPINB8, PLEKHA6, KMT2A, SLC2A1, DUSP4, CELSR1, MRTFA, LPAR1, RUNX1, BACH2, TINAGL1, MXD1,
KLF7, ID3, THRA, NR4A3, PRKCSH, JUN, PKN1, ZFP36L1, SMAD7, TNFAIP3, ATXN1, DDR2, CTDSP2, DST, ATF3, ZBTB16, TANC2, KLF12, IRS2, NFIX, ZEB2, CSF1, BCL11A, FANCA, AHNAK,
EFNA2, TET2, VEGFA, ITM2C, CHD7, CPEB4, BAZ2A, ABCA1, LGALS1, CCN1, CDK6, ADAM19, TCF7L2, NELL2, CADM1, DUSP6, DUSP12, TGFB2, TSHZ2, BCAT1, NFIC, LPP, SATB1, EPAS1, E2F2,
RGS16, ETV1, TRPS1, DUSP5, GADD45B, ETS1, THBS1, MAF, JUNB, FADS1, NAV1, LOXL2, TRIB2, IGFBP4, RBFOX2, GDF15, PLAGL1, TRIB1, PLXND1, SOX9, BMPR2, NR4A1, FOXP1, SESN3, PIK3R1,
PDE4B, CADPS2, SETBP1, ATP1B1, GATAD2B, SGK1, C1D, FKBP5, BCL6, ELOVL6, BCL9, CAMK2N1, NRP1, TSC22D3, ITGB8, TIAM1, CD200, HBEGF, EPHA4, PFKFB3, PLAGL2, SMAD3, PCDHB16, GNPDA1, CREB3L2,
IGF1, ANKRD52, CACNA1D, CREM, ST8SIA4, ATP2B4, TOX, ARRDC3, PPARGC1B, PGAP3, ABLIM1, NEDD4L, SYNPO, VLDLR, PPP1R9A, SLC7A5, PHLDA1, FRY, CHD9, CDK5R1, AHR, NOTCH1, NFATC2, TET1, NTRK2,
LONP1, EPHX1, ZFHX4, BCL11B, DPYSL3, NFASC, NIBAN1, TEAD1, BTG1, MYC, CD44, PLXNA2, ZFP36, BCL9L, SYNE1, NFIL3, TSC22D1, RGS2, TIMP3, TGFBR1, IRF1, TNS1, VSIG2, NLGN2, IRF4,
MLF2, GADD45G, KIF26B, SLC7A11, MGLL, SOX11, ZMIZ1, ZFP36L2, PROX1, PIK3R3, SPOCK2, VASH1, ST3GAL1, CXXC5, RASGRP1, AUTS2, TENM4, FOSB, SRGAP1, EP300, ETS2, AFF3, HDAC4, HECA, ATP8A1,
ARRB1, HIVEP2, TENT5C, MAGI2, HIPK2, FGFR2, MT2A, ZNF462, SOAT2, IL2RA, LRP8, PTPRF, TGFBR3, FSCN1, MCF2L, LGALS12, ENPP2, NDRG1, KCNN3, PTGFRN, CAMTA1, PRDM1, LIF, SMARCA2, RIPOR2,
PLPP3, ARID1A, ALCAM, PMEPA1, RARA, LAMC1, FOXO1, KIT, CXCL12, WEE1, NEO1, TNFRSF1B, KLF4, SFMBT2, KIF5C, CIT, SLC6A6, HOOK3, PLXNC1, VDR, RARG, MKI67, SORL1
